Organism: Homo sapiens
Source: ChEA3 tissue library, innate immunity
Content: genes co-expressed with the factor in samples of this tissue

Co-expressed genes (300):
PPP1R16B, ZBED10P, KDM2B, IKZF1, ZDHHC18, TBC1D4, ACTN4, RPS6KA4, TBC1D13, MAP3K14, ZER1, SINHCAF, CSF2RB, SEMA7A, TOMM34, MMP25, TIFAB, PKN3, LRRC61, YPEL5, NFATC2IP, ANO9, NET1, STK4, ZNF775,
LY75, CCL22, ZC3H7B, HSH2D, BSPRY, TTYH2, FUT7, CNOT10, SYMPK, FNBP1, RASSF2, AVEN, PIK3CG, EPS8L2, ANKRD33B, FCHSD2, MST1R, ST3GAL2, CARD11, SLC37A1, CARMIL2, NAA25, ABHD15, NUB1, FSCN1,
DPP9, AGFG2, CCDC88B, SLC12A3, LAMP3, KIF2A, SPINT2, DSG2, GPR157, RAB11FIP1, CBX6, STAT6, EDEM1, XPNPEP1, CSNK1G2, LCP1, SLC15A4, KDM2A, AKNA, SPRED2, XPO6, CERS6, SF3A1, BIRC3, CLIC3,
RP3-339A18.3, C3orf18, SCN11A, H6PD, IRF8, ABCB10, SULF2, AUH, PPP1R14A, LYPD3, NMT1, CDK2, SUZ12, SLC9A7, GRSF1, WDFY4, JADE2, CPT1A, EOLA1, EHHADH, TMCC3, PITPNM1, SMPD3, PIK3CD, RAB5B,
ERLN, ADAM19, NECTIN1, KCNN1, CYYR1, IL18R1, GUCA2B, RHOF, SLC5A6, ZBTB33, PLAC8, CCL17, SPG11, WIPF1, USP20, CCR12P, MYLIP, SLC7A6, LORICRIN, ANXA6, GOLGA8K, RP11-757O6.6, SCT, GCN1, CPLX1,
TTF2, CYP4Z1, MOB3A, SLC25A47P1, TXNDC5, MYCL, MINK1, CD207, BCL2L11, CASZ1, IRF4, OTULIN, LIMD1, SELPLG, ARF3, VOPP1, CYTIP, KIAA1671, NUDT19P3, NUP210, CIB2, TLE5, IZUMO4, GPR160, TRAF4,
ORMDL3, ZNF589, SLA2, PPM1J, LAMP5, PRRG4, SPIB, LSR, TMIGD2, PTBP3, SEPTIN6, RFXAP, CEP128, HMSD, LILRA4, PPP6R1, IDH3A, HYAL3, L3MBTL4, IL17REL, AC008984.6, DENND1B, PCNX3, SERPINF2, BCL7A,
ID2, ZFAT, JADE3, HRNR, SEL1L3, SMIM5, IGLVIVOR22-1, MOCOS, TRBV1, UVRAG, CGN, SMARCD1, NR4A3, RP11-356M20.1, MYOM1, VANGL1, PACSIN1, PRPF38AP2, ERN1, MTMR4, GRAMD1B, AVPR1B, ITM2C, AP000351.13, ETV3,
MAP3K13, MTMR1, TMEM131, KB-1125A3.13, RUNX2, GPR171, DCK, SINHCAFP1, PLD4, CEP120, DRD4, GRK3, RAP1GAP2, FOXJ2, CBFA2T3, SIDT1, ARHGEF18, KLF13, NLRP7, OFD1, PLVAP, WNT10A, TTC7A, SMARCD2, MVK,
HOMER2, MARS1, SEPHS1, TTC39A, SUSD1, NR5A1, TCP11L1, MICAL1, PGAM5, IFNLR1, PHLDB3, RP11-229P13.27, AKT2, TAGLN2, MZB1, TYK2, EPHA2, GP1BA, PROB1, ZNF852, IGHJ1P, QRICH1, IGHJ2P, PAFAH2, FOXO1,
SNX18P26, SFMBT2, FLT3, CD86, MAP2K6, CHAF1A, MKNK2, RHOT1P1, TRAFD1, FHIP1A, RAVER1, PRMT2IP, RASGEF1A, FBXO31, PACS1, NIBAN3, WDR33, ZNF736, CD74, PARP4, TRABD2A, MYBL2, SLC25A30, PHETA2, TRAPPC10,
DHTKD1, KCNK16, TRAPPC12, RP5-1028K7.3, UGCG, KCNA5, NHLRC4, GYS1, KB-1125A3.14, KLHL33, DNM2, RUBCN, ARHGEF17, HERPUD1, EPB41, NAPSB, ATP2A3, RHEX, ATP6V0A2, PLAAT3, OR3A3, KCNK17, RGS7, SCAMP5, IKZF4

Transcription factor: REPIN1 (replication initiator 1)
